Organism: Mus musculus
Source: miEAA, miRPathDB WikiPathways mature

microRNAs (12):
- mmu-miR-124-5p
- mmu-miR-129b-5p
- mmu-miR-146a-3p
- mmu-miR-146a-5p
- mmu-miR-146b-5p
- mmu-miR-1929-5p
- mmu-miR-27a-3p
- mmu-miR-34a-3p
- mmu-miR-34a-5p
- mmu-miR-6951-3p
- mmu-miR-7116-3p
- mmu-miR-872-5p

microRNA set: Gene regulatory network modelling somitogenesis
